Organism: Mus musculus
Source: miEAA, GO Annotations indirect mature

microRNAs (6):
- mmu-miR-9-5p
- mmu-miR-15a-5p
- mmu-miR-30a-5p
- mmu-miR-7b-5p
- mmu-miR-223-3p
- mmu-miR-181b-5p

microRNA set: AMP metabolic process (GO:0046033)
